GO term: protein transport
Species: Sus scrofa
Database: Gene Ontology annotations
Description: The directed movement of proteins into, out of or within a cell, or between cells, by means of some agent such as a transporter or pore.
Identifier: GO:0015031
Parent terms: is a transport; is a intracellular protein localization; is a establishment of protein localization
Child terms with annotated genes: intracellular protein transport (373); protein secretion (44); protein import (5); retrograde protein transport, ER to cytosol (16); transferrin transport (5); glycoprotein transport (2); opsin transport (1); lipoprotein transport (8); Golgi to plasma membrane protein transport (20); ubiquitin-dependent endocytosis (6); protein transport within extracellular region (1); protein transmembrane transport (48); microtubule-based protein transport (7); neurotransmitter receptor transport (11); cytosol to ERGIC protein transport (1)
Aspect: biological process
Further genes annotated only to more specific terms: 433
Evidence codes: IBA biological aspect of ancestor; IEA electronic annotation; ISS sequence or structural similarity

Genes annotated directly (1):
- SCAMP1 (secretory carrier membrane protein 1): involved in, IEA; ISS

Genes annotated directly: involved in, IBA (4):
- DENND10 (DENN domain containing 10)
- CHMP2B (charged multivesicular body protein 2B)
- CHMP1A (charged multivesicular body protein 1A)
- CHMP2A (charged multivesicular body protein 2A)

Genes annotated directly: involved in, IEA (81):
- VPS37B (VPS37B subunit of ESCRT-I)
- GDI2 (GDP dissociation inhibitor 2)
- TOM1 (target of myb1 membrane trafficking protein)
- SEC61A2 (SEC61 translocon subunit alpha 2)
- CENPF (centromere protein F)
- LRP2 (LDL receptor related protein 2)
- MIA3 (MIA SH3 domain ER export factor 3)
- PPT1 (palmitoyl-protein thioesterase 1)
- SNX4 (sorting nexin 4)
- LMAN2L (lectin, mannose binding 2 like)
- AP2A2 (adaptor related protein complex 2 subunit alpha 2)
- SEL1L (SEL1L adaptor subunit of ERAD E3 ubiquitin ligase)
- RRBP1 (ribosome binding protein 1)
- SCAMP4 (secretory carrier membrane protein 4)
- RCN3 (reticulocalbin 3)
- RAMP1 (receptor activity modifying protein 1)
- AP4S1 (adaptor related protein complex 4 subunit sigma 1)
- AP2S1 (adaptor related protein complex 2 subunit sigma 1)
- ARL8A (ADP ribosylation factor like GTPase 8A)
- LIN7C (lin-7 homolog C, crumbs cell polarity complex component)
- AP4E1 (adaptor related protein complex 4 subunit epsilon 1)
- DUOXA1 (dual oxidase maturation factor 1)
- SNX33 (sorting nexin 33)
- GGA3 (golgi associated, gamma adaptin ear containing, ARF binding protein 3)
- RAB11FIP2 (RAB11 family interacting protein 2)
- VPS37C (VPS37C subunit of ESCRT-I)
- GGA1 (golgi associated, gamma adaptin ear containing, ARF binding protein 1)
- IST1 (IST1 factor associated with ESCRT-III)
- AP3D1 (adaptor related protein complex 3 subunit delta 1)
- AP3S1 (adaptor related protein complex 3 subunit sigma 1)
- AP4B1 (adaptor related protein complex 4 subunit beta 1)
- TOM1L2 (target of myb1 like 2 membrane trafficking protein)
- AP1B1 (adaptor related protein complex 1 subunit beta 1)
- VPS51 (VPS51 subunit of GARP complex)
- AP3S2 (adaptor related protein complex 3 subunit sigma 2)
- ATG7 (autophagy related 7)
- GNPTAB (N-acetylglucosamine-1-phosphate transferase subunits alpha and beta)
- SCAMP2 (secretory carrier membrane protein 2)
- SELENBP1 (selenium binding protein 1)
- AP1S3 (adaptor related protein complex 1 subunit sigma 3)
- ARRDC1 (arrestin domain containing 1)
- MYH9 (myosin heavy chain 9)
- COG2 (component of oligomeric golgi complex 2)
- VPS35 (VPS35 retromer complex component)
- DUOXA2 (dual oxidase maturation factor 2)
- UEVLD (UEV and lactate/malate dehyrogenase domains)
- COG8 (component of oligomeric golgi complex 8)
- SCAMP5 (secretory carrier membrane protein 5)
- VPS28 (VPS28 subunit of ESCRT-I)
- RAB11FIP3 (RAB11 family interacting protein 3)
- SNX9 (sorting nexin 9)
- SNX18 (sorting nexin 18)
- AP1S1 (adaptor related protein complex 1 subunit sigma 1)
- HIKESHI (heat shock protein nuclear import factor hikeshi)
- LIN7A (lin-7 homolog A, crumbs cell polarity complex component)
- SNX20 (sorting nexin 20)
- RAB11FIP5 (RAB11 family interacting protein 5)
- RD3 (RD3 regulator of GUCY2D)
- GGA2 (golgi associated, gamma adaptin ear containing, ARF binding protein 2)
- AP2B1 (adaptor related protein complex 2 subunit beta 1)
- COPE (coat protein complex I subunit epsilon)
- AP1S2 (adaptor related protein complex 1 subunit sigma 2)
- SEC61G (SEC61 translocon subunit gamma)
- VPS37A (VPS37A subunit of ESCRT-I)
- SEC62 (SEC62 homolog, preprotein translocation factor)
- VPS37D (VPS37D subunit of ESCRT-I)
- KTN1 (kinectin 1)
- RAB11FIP4 (RAB11 family interacting protein 4)
- GDI1 (GDP dissociation inhibitor 1)
- AP2A1 (adaptor related protein complex 2 subunit alpha 1)
- A0A8W4FQS5
- SEC61A1 (SEC61 translocon subunit alpha 1)
- A0A8D0PG71
- A0A5G2QN35
- LIN7B (lin-7 homolog B, crumbs cell polarity complex component)
- TOM1L1 (target of myb1 like 1 membrane trafficking protein)
- SCAMP3 (secretory carrier membrane protein 3)
- RAB11FIP1 (RAB11 family interacting protein 1)
- ARL8B (ADP ribosylation factor like GTPase 8B)
- CALCRL (calcitonin receptor like receptor)
- SNX21 (sorting nexin family member 21)

Genes annotated directly: involved in, IBA; IEA (4):
- RAMP2 (receptor activity modifying protein 2)
- RAMP3 (receptor activity modifying protein 3)
- SNX30 (sorting nexin family member 30)
- SNX7 (sorting nexin 7)
